# MYCN (MYCN proto-oncogene, bHLH transcription factor)

Organism: Homo sapiens
Source: TransmiR v3, ChIP-seq

Level 1: binding at a predicted promoter (323):
hsa-let-7a-2, hsa-let-7a-3, hsa-let-7b, hsa-let-7c, hsa-mir-100, hsa-mir-10392, hsa-mir-10393, hsa-mir-10394, hsa-mir-10395, hsa-mir-10396a, hsa-mir-10396b, hsa-mir-10397, hsa-mir-10398, hsa-mir-10399, hsa-mir-10400, hsa-mir-10401, hsa-mir-10522, hsa-mir-10523, hsa-mir-10525, hsa-mir-10526, hsa-mir-10a, hsa-mir-11401, hsa-mir-1179, hsa-mir-1184-1, hsa-mir-1184-2,
hsa-mir-1184-3, hsa-mir-1199, hsa-mir-1205, hsa-mir-1206, hsa-mir-1207, hsa-mir-12114, hsa-mir-12115, hsa-mir-12116, hsa-mir-12119, hsa-mir-12121, hsa-mir-12122, hsa-mir-12124, hsa-mir-12125, hsa-mir-12127, hsa-mir-12128, hsa-mir-12129, hsa-mir-12130, hsa-mir-12132, hsa-mir-12133, hsa-mir-12135, hsa-mir-12136, hsa-mir-1225, hsa-mir-1228, hsa-mir-1231, hsa-mir-1234,
hsa-mir-124-3, hsa-mir-1247, hsa-mir-1249, hsa-mir-1250, hsa-mir-1255a, hsa-mir-125b-1, hsa-mir-125b-2, hsa-mir-126, hsa-mir-1272, hsa-mir-128-2, hsa-mir-1285-2, hsa-mir-129-2, hsa-mir-1290, hsa-mir-1302-10, hsa-mir-1302-2, hsa-mir-1302-3, hsa-mir-1302-5, hsa-mir-1302-9, hsa-mir-132, hsa-mir-135b, hsa-mir-139, hsa-mir-141, hsa-mir-146b, hsa-mir-1470, hsa-mir-151b,
hsa-mir-1538, hsa-mir-155, hsa-mir-181a-2, hsa-mir-181b-2, hsa-mir-1843, hsa-mir-190a, hsa-mir-192, hsa-mir-193b, hsa-mir-194-2, hsa-mir-195, hsa-mir-196a-1, hsa-mir-197, hsa-mir-199b, hsa-mir-200c, hsa-mir-203b, hsa-mir-204, hsa-mir-21, hsa-mir-2116, hsa-mir-212, hsa-mir-26a-1, hsa-mir-2861, hsa-mir-3065, hsa-mir-3085, hsa-mir-3124, hsa-mir-3134,
hsa-mir-3141, hsa-mir-3143, hsa-mir-3147, hsa-mir-3154, hsa-mir-3158-2, hsa-mir-3167, hsa-mir-3178, hsa-mir-3180-1, hsa-mir-3180-2, hsa-mir-3180-3, hsa-mir-3180-4, hsa-mir-3180-5, hsa-mir-3183, hsa-mir-3184, hsa-mir-3188, hsa-mir-3190, hsa-mir-3195, hsa-mir-320b-1, hsa-mir-330, hsa-mir-335, hsa-mir-338, hsa-mir-342, hsa-mir-34a, hsa-mir-3622a, hsa-mir-3648-1,
hsa-mir-3648-2, hsa-mir-3649, hsa-mir-3650, hsa-mir-365a, hsa-mir-3661, hsa-mir-3663, hsa-mir-3664, hsa-mir-3665, hsa-mir-3678, hsa-mir-3679, hsa-mir-3714, hsa-mir-371b, hsa-mir-375, hsa-mir-378i, hsa-mir-3908, hsa-mir-3913-1, hsa-mir-3913-2, hsa-mir-3918, hsa-mir-3919, hsa-mir-3921, hsa-mir-3927, hsa-mir-3928, hsa-mir-3934, hsa-mir-3943, hsa-mir-3960,
hsa-mir-3975, hsa-mir-4256, hsa-mir-4287, hsa-mir-4289, hsa-mir-4297, hsa-mir-4304, hsa-mir-4309, hsa-mir-4316, hsa-mir-4322, hsa-mir-4442, hsa-mir-4464, hsa-mir-4476, hsa-mir-4477a, hsa-mir-4486, hsa-mir-4488, hsa-mir-4492, hsa-mir-4501, hsa-mir-4505, hsa-mir-4508, hsa-mir-4514, hsa-mir-4520-2, hsa-mir-4521, hsa-mir-4522, hsa-mir-4530, hsa-mir-4540,
hsa-mir-4638, hsa-mir-4656, hsa-mir-4660, hsa-mir-4667, hsa-mir-4671, hsa-mir-4674, hsa-mir-4678, hsa-mir-4683, hsa-mir-4687, hsa-mir-4695, hsa-mir-4697, hsa-mir-4698, hsa-mir-4710, hsa-mir-4712, hsa-mir-4716, hsa-mir-4728, hsa-mir-4731, hsa-mir-4733, hsa-mir-4734, hsa-mir-4736, hsa-mir-4737, hsa-mir-4739, hsa-mir-4740, hsa-mir-4746, hsa-mir-4754,
hsa-mir-4759, hsa-mir-4760, hsa-mir-4763, hsa-mir-4767, hsa-mir-4783, hsa-mir-4785, hsa-mir-4793, hsa-mir-4794, hsa-mir-4796, hsa-mir-4801, hsa-mir-486-1, hsa-mir-492, hsa-mir-497, hsa-mir-5002, hsa-mir-5004, hsa-mir-5087, hsa-mir-5188, hsa-mir-548ai, hsa-mir-548ao, hsa-mir-548av, hsa-mir-548ax, hsa-mir-548bb, hsa-mir-548f-1, hsa-mir-548f-2, hsa-mir-548f-3,
hsa-mir-548u, hsa-mir-548v, hsa-mir-5584, hsa-mir-5586, hsa-mir-563, hsa-mir-564, hsa-mir-568, hsa-mir-5680, hsa-mir-5684, hsa-mir-5688, hsa-mir-5692c-2, hsa-mir-5693, hsa-mir-5696, hsa-mir-5703, hsa-mir-5704, hsa-mir-5707, hsa-mir-5708, hsa-mir-571, hsa-mir-5787, hsa-mir-583, hsa-mir-598, hsa-mir-604, hsa-mir-605, hsa-mir-6068, hsa-mir-6073,
hsa-mir-6080, hsa-mir-6083, hsa-mir-6089-1, hsa-mir-6090, hsa-mir-6129, hsa-mir-6131, hsa-mir-614, hsa-mir-615, hsa-mir-617, hsa-mir-618, hsa-mir-639, hsa-mir-649, hsa-mir-6499, hsa-mir-6510, hsa-mir-6511a-2, hsa-mir-6529, hsa-mir-657, hsa-mir-661, hsa-mir-663a, hsa-mir-670, hsa-mir-6716, hsa-mir-6721, hsa-mir-6724-1, hsa-mir-6724-2, hsa-mir-6724-3,
hsa-mir-6724-4, hsa-mir-6730, hsa-mir-6736, hsa-mir-6742, hsa-mir-6757, hsa-mir-6760, hsa-mir-6765, hsa-mir-6770-2, hsa-mir-6782, hsa-mir-6787, hsa-mir-6788, hsa-mir-6795, hsa-mir-6815, hsa-mir-6823, hsa-mir-6842, hsa-mir-6859-2, hsa-mir-6859-4, hsa-mir-6863, hsa-mir-6880, hsa-mir-7-2, hsa-mir-7112, hsa-mir-7152, hsa-mir-7155, hsa-mir-7156, hsa-mir-718,
hsa-mir-7515, hsa-mir-7845, hsa-mir-7846, hsa-mir-7848, hsa-mir-7850, hsa-mir-7855, hsa-mir-8057, hsa-mir-8065, hsa-mir-8066, hsa-mir-8078, hsa-mir-8085, hsa-mir-8089, hsa-mir-8485, hsa-mir-9-1, hsa-mir-9-2, hsa-mir-938, hsa-mir-9718, hsa-mir-9851, hsa-mir-9898, hsa-mir-9899, hsa-mir-9903, hsa-mir-9986, hsa-mir-99a

Level 2: binding at a promoter supported by high-throughput data (809):
hsa-mir-6877 hsa-mir-3939 hsa-mir-7161 hsa-mir-744 hsa-mir-664b hsa-mir-450a-1 hsa-mir-4535 hsa-mir-101-2 hsa-mir-4680 hsa-mir-1181 hsa-mir-4642 hsa-mir-3162 hsa-mir-2277 hsa-mir-6841 hsa-mir-3133 hsa-mir-625 hsa-mir-374a hsa-mir-941-4 hsa-mir-7704 hsa-mir-5582 hsa-mir-941-1 hsa-mir-1302-11 hsa-mir-548ac hsa-mir-7705 hsa-mir-1303
hsa-mir-671 hsa-mir-4685 hsa-mir-6833 hsa-mir-6883 hsa-mir-4672 hsa-mir-6763 hsa-mir-450b hsa-mir-185 hsa-mir-6804 hsa-mir-365b hsa-mir-550a-2 hsa-mir-3909 hsa-mir-4751 hsa-mir-6812 hsa-mir-3125 hsa-mir-30c-2 hsa-mir-6752 hsa-mir-3651 hsa-mir-3926-1 hsa-mir-4258 hsa-mir-1226 hsa-mir-4647 hsa-mir-6847 hsa-mir-1268b hsa-mir-6828
hsa-mir-199a-1 hsa-mir-4467 hsa-mir-8086 hsa-mir-6719 hsa-mir-4308 hsa-mir-4512 hsa-mir-3936 hsa-mir-500b hsa-mir-6726 hsa-mir-191 hsa-mir-6825 hsa-mir-7109 hsa-mir-6516 hsa-mir-3160-1 hsa-mir-3132 hsa-mir-4663 hsa-mir-1243 hsa-mir-613 hsa-mir-26a-2 hsa-mir-940 hsa-mir-218-1 hsa-mir-7114 hsa-mir-6886 hsa-mir-6773 hsa-mir-4323
hsa-mir-548an hsa-mir-4263 hsa-mir-582 hsa-mir-6826 hsa-mir-3177 hsa-mir-6867 hsa-mir-4479 hsa-mir-1286 hsa-mir-6810 hsa-mir-2467 hsa-mir-4633 hsa-mir-3155a hsa-mir-28 hsa-mir-6732 hsa-mir-607 hsa-mir-320a hsa-mir-499a hsa-mir-548aa-2 hsa-mir-6834 hsa-mir-548aq hsa-mir-3193 hsa-mir-5682 hsa-mir-4634 hsa-mir-296 hsa-mir-6509
hsa-mir-4641 hsa-mir-4730 hsa-mir-24-1 hsa-mir-6781 hsa-mir-6501 hsa-mir-4523 hsa-mir-659 hsa-mir-6506 hsa-mir-23b hsa-mir-7974 hsa-mir-1273d hsa-mir-3179-4 hsa-mir-6890 hsa-mir-30a hsa-mir-6866 hsa-mir-6766 hsa-mir-941-5 hsa-mir-1322 hsa-mir-6132 hsa-mir-23a hsa-mir-4771-2 hsa-mir-3174 hsa-mir-3656 hsa-mir-6894 hsa-mir-6836
hsa-mir-4648 hsa-mir-4459 hsa-mir-4306 hsa-mir-339 hsa-mir-92a-1 hsa-mir-29b-2 hsa-mir-1825 hsa-mir-6727 hsa-mir-545 hsa-mir-3935 hsa-mir-199a-2 hsa-mir-3139 hsa-mir-575 hsa-mir-3973 hsa-mir-5092 hsa-mir-4448 hsa-mir-301b hsa-mir-4761 hsa-mir-590 hsa-mir-942 hsa-mir-3619 hsa-mir-542 hsa-mir-6827 hsa-mir-4655 hsa-mir-6817
hsa-mir-629 hsa-mir-4768 hsa-mir-577 hsa-mir-6808 hsa-mir-3621 hsa-mir-4469 hsa-mir-548as hsa-mir-3914-2 hsa-mir-1307 hsa-mir-4653 hsa-mir-7856 hsa-mir-6802 hsa-mir-1273f hsa-mir-2110 hsa-mir-4489 hsa-mir-7706 hsa-mir-4781 hsa-mir-2355 hsa-mir-640 hsa-mir-548c hsa-mir-660 hsa-mir-6865 hsa-mir-1304 hsa-mir-1913 hsa-mir-9-3
hsa-mir-3122 hsa-mir-550a-3 hsa-mir-5006 hsa-mir-183 hsa-mir-6845 hsa-mir-4657 hsa-mir-3680-1 hsa-mir-148a hsa-mir-6813 hsa-mir-6859-3 hsa-mir-4632 hsa-mir-4764 hsa-mir-643 hsa-mir-4254 hsa-mir-548al hsa-mir-6830 hsa-mir-3138 hsa-mir-140 hsa-mir-548o-2 hsa-mir-761 hsa-mir-6846 hsa-mir-569 hsa-mir-1244-1 hsa-mir-4500 hsa-mir-5010
hsa-mir-6800 hsa-mir-3137 hsa-mir-421 hsa-mir-1200 hsa-mir-346 hsa-mir-107 hsa-mir-624 hsa-mir-4741 hsa-mir-4765 hsa-mir-3659 hsa-mir-619 hsa-mir-6745 hsa-mir-20a hsa-mir-6081 hsa-mir-4637 hsa-mir-3653 hsa-mir-6731 hsa-mir-4444-1 hsa-mir-3115 hsa-mir-484 hsa-mir-6505 hsa-mir-1273g hsa-mir-4744 hsa-mir-326 hsa-mir-608
hsa-mir-3163 hsa-mir-6888 hsa-mir-5187 hsa-mir-3684 hsa-mir-449a hsa-mir-378a hsa-mir-4441 hsa-mir-562 hsa-mir-4511 hsa-mir-4485 hsa-mir-4449 hsa-mir-4292 hsa-mir-6822 hsa-mir-4439 hsa-mir-578 hsa-mir-6798 hsa-mir-3140 hsa-mir-153-2 hsa-mir-580 hsa-mir-6811 hsa-mir-4499 hsa-mir-6502 hsa-mir-6754 hsa-mir-151a hsa-mir-6764
hsa-mir-1289-1 hsa-mir-5697 hsa-mir-5001 hsa-mir-105-1 hsa-mir-4451 hsa-mir-374b hsa-mir-4665 hsa-mir-4714 hsa-mir-3126 hsa-mir-609 hsa-mir-1305 hsa-mir-4434 hsa-mir-30b hsa-mir-553 hsa-mir-548s hsa-mir-551a hsa-mir-548b hsa-mir-3692 hsa-mir-566 hsa-mir-611 hsa-mir-4724 hsa-mir-103a-1 hsa-mir-1285-1 hsa-mir-933 hsa-mir-1469
hsa-mir-8082 hsa-mir-3916 hsa-mir-6133 hsa-mir-4800 hsa-mir-6869 hsa-mir-921 hsa-mir-3135a hsa-mir-4705 hsa-mir-105-2 hsa-mir-937 hsa-mir-6772 hsa-mir-1227 hsa-mir-3616 hsa-mir-548d-1 hsa-mir-502 hsa-mir-3142 hsa-mir-4804 hsa-mir-1233-2 hsa-mir-3164 hsa-mir-6751 hsa-mir-7-1 hsa-mir-4726 hsa-mir-4700 hsa-mir-5047 hsa-mir-644a
hsa-mir-621 hsa-mir-1273c hsa-mir-4659a hsa-mir-3153 hsa-mir-491 hsa-mir-1296 hsa-mir-4326 hsa-mir-4274 hsa-mir-4452 hsa-mir-30c-1 hsa-mir-8072 hsa-mir-5588 hsa-mir-548e hsa-mir-6746 hsa-mir-1254-1 hsa-mir-628 hsa-mir-4525 hsa-mir-15a hsa-mir-6786 hsa-mir-95 hsa-mir-30d hsa-mir-4750 hsa-mir-574 hsa-mir-7641-2 hsa-mir-4688
hsa-mir-3611 hsa-mir-6809 hsa-mir-6778 hsa-mir-6511a-1 hsa-mir-3181 hsa-mir-6767 hsa-mir-591 hsa-mir-4666a hsa-mir-1278 hsa-mir-2278 hsa-mir-4470 hsa-mir-4447 hsa-mir-4766 hsa-mir-6879 hsa-mir-4673 hsa-mir-181c hsa-mir-6895 hsa-mir-4784 hsa-mir-612 hsa-mir-3136 hsa-mir-3192 hsa-mir-5096 hsa-mir-488 hsa-mir-8073 hsa-mir-551b
hsa-mir-620 hsa-mir-4691 hsa-mir-4458 hsa-mir-3151 hsa-mir-103a-2 hsa-mir-3618 hsa-let-7g hsa-mir-4315-2 hsa-mir-6749 hsa-mir-4774 hsa-mir-7976 hsa-mir-137 hsa-mir-5702 hsa-mir-6820 hsa-mir-320b-2 hsa-let-7f-2 hsa-mir-4747 hsa-mir-6837 hsa-mir-6801 hsa-mir-1306 hsa-mir-592 hsa-mir-6881 hsa-mir-3121 hsa-mir-3128 hsa-mir-3176
hsa-mir-4755 hsa-mir-3610 hsa-mir-7108 hsa-mir-6125 hsa-mir-769 hsa-mir-1248 hsa-mir-4515 hsa-mir-6835 hsa-mir-4782 hsa-mir-630 hsa-mir-6853 hsa-mir-559 hsa-mir-1262 hsa-mir-6124 hsa-mir-101-1 hsa-mir-1204 hsa-mir-6741 hsa-mir-106b hsa-mir-616 hsa-mir-6831 hsa-mir-3150a hsa-mir-4690 hsa-mir-6858 hsa-mir-5581 hsa-mir-4707
hsa-mir-3691 hsa-mir-1537 hsa-mir-2276 hsa-mir-4787 hsa-mir-634 hsa-mir-3614 hsa-mir-3198-1 hsa-mir-4798 hsa-mir-5687 hsa-mir-3944 hsa-mir-7150 hsa-mir-6717 hsa-mir-4259 hsa-mir-4999 hsa-mir-449c hsa-mir-3179-1 hsa-mir-6861 hsa-mir-4758 hsa-mir-2909 hsa-mir-505 hsa-mir-98 hsa-mir-601 hsa-mir-4777 hsa-mir-877 hsa-mir-6513
hsa-mir-6511b-2 hsa-mir-7854 hsa-mir-425 hsa-mir-4729 hsa-mir-941-3 hsa-mir-4706 hsa-mir-6748 hsa-mir-4320 hsa-mir-554 hsa-mir-4498 hsa-mir-588 hsa-mir-130b hsa-mir-6504 hsa-mir-7851 hsa-mir-4428 hsa-mir-1292 hsa-mir-3116-1 hsa-mir-4440 hsa-mir-4681 hsa-mir-623 hsa-mir-3917 hsa-mir-635 hsa-mir-3607 hsa-mir-6843 hsa-mir-767
hsa-mir-4696 hsa-mir-1255b-2 hsa-mir-1539 hsa-mir-1908 hsa-mir-6780a hsa-mir-23c hsa-mir-3677 hsa-mir-708 hsa-mir-19b-1 hsa-mir-6514 hsa-mir-584 hsa-mir-6768 hsa-mir-340 hsa-mir-6848 hsa-mir-5094 hsa-mir-5194 hsa-mir-16-1 hsa-mir-7703 hsa-mir-6832 hsa-mir-7844 hsa-mir-6857 hsa-mir-30e hsa-mir-6084 hsa-mir-128-1 hsa-mir-3200
hsa-mir-6807 hsa-mir-4748 hsa-mir-5192 hsa-mir-6735 hsa-mir-6737 hsa-mir-4775 hsa-mir-6868 hsa-mir-6889 hsa-mir-6876 hsa-mir-6862-2 hsa-mir-6851 hsa-mir-4285 hsa-mir-6821 hsa-mir-4669 hsa-mir-15b hsa-mir-6784 hsa-mir-1287 hsa-mir-4803 hsa-mir-7110 hsa-mir-3620 hsa-mir-3615 hsa-mir-548l hsa-mir-593 hsa-mir-4296 hsa-mir-6747
hsa-mir-6508 hsa-mir-500a hsa-mir-595 hsa-mir-4427 hsa-mir-8063 hsa-mir-632 hsa-mir-6799 hsa-mir-5091 hsa-mir-4735 hsa-mir-1256 hsa-mir-6743 hsa-mir-6856 hsa-mir-6816 hsa-mir-3922 hsa-mir-3609 hsa-mir-4504 hsa-mir-378j hsa-mir-1236 hsa-mir-6871 hsa-mir-27a hsa-mir-3671 hsa-mir-579 hsa-mir-1237 hsa-mir-153-1 hsa-mir-4749
hsa-mir-6855 hsa-mir-5706 hsa-mir-6873 hsa-mir-5003 hsa-mir-25 hsa-mir-6850 hsa-mir-4257 hsa-mir-6775 hsa-mir-1182 hsa-mir-3942 hsa-mir-1229 hsa-mir-1233-1 hsa-mir-5699 hsa-mir-24-2 hsa-mir-5089 hsa-mir-4639 hsa-mir-96 hsa-mir-182 hsa-mir-567 hsa-mir-939 hsa-mir-4738 hsa-mir-3127 hsa-mir-597 hsa-mir-3130-2 hsa-mir-1301
hsa-mir-22 hsa-mir-6852 hsa-mir-4668 hsa-mir-424 hsa-mir-2682 hsa-mir-5095 hsa-mir-210 hsa-mir-3652 hsa-mir-1183 hsa-mir-6875 hsa-mir-6882 hsa-mir-6839 hsa-mir-7107 hsa-mir-658 hsa-mir-585 hsa-mir-6740 hsa-mir-876 hsa-mir-6734 hsa-mir-3202-1 hsa-mir-548h-3 hsa-mir-3117 hsa-mir-3688-2 hsa-mir-324 hsa-mir-450a-2 hsa-mir-711
hsa-mir-3912 hsa-mir-203a hsa-mir-4786 hsa-let-7a-1 hsa-mir-6796 hsa-mir-4646 hsa-mir-6723 hsa-mir-6840 hsa-mir-4664 hsa-mir-6776 hsa-mir-18a hsa-mir-6829 hsa-mir-298 hsa-mir-6761 hsa-mir-762 hsa-mir-6070 hsa-mir-664a hsa-mir-5009 hsa-mir-3173 hsa-mir-4519 hsa-mir-1276 hsa-mir-4654 hsa-mir-647 hsa-mir-548at hsa-mir-4424
hsa-mir-193a hsa-mir-93 hsa-mir-7106 hsa-mir-301a hsa-mir-1343 hsa-mir-3654 hsa-mir-548k hsa-mir-501 hsa-mir-4727 hsa-mir-6783 hsa-let-7f-1 hsa-mir-6750 hsa-mir-3605 hsa-mir-4722 hsa-mir-8064 hsa-mir-581 hsa-mir-29c hsa-mir-3157 hsa-mir-6793 hsa-mir-8075 hsa-mir-4307 hsa-mir-7113 hsa-mir-6771 hsa-mir-3658 hsa-mir-558
hsa-mir-5088 hsa-mir-3198-2 hsa-mir-33a hsa-mir-214 hsa-mir-146a hsa-mir-3120 hsa-mir-188 hsa-mir-1914 hsa-mir-1281 hsa-mir-765 hsa-mir-6854 hsa-mir-4742 hsa-mir-5000 hsa-mir-6758 hsa-mir-548aw hsa-mir-4677 hsa-mir-5572 hsa-mir-149 hsa-mir-7978 hsa-mir-548n hsa-mir-3662 hsa-mir-147b hsa-mir-2681 hsa-mir-1288 hsa-mir-1252
hsa-mir-532 hsa-mir-4301 hsa-mir-6805 hsa-mir-7111 hsa-mir-1271 hsa-mir-3191 hsa-mir-4503 hsa-mir-6770-3 hsa-mir-3199-2 hsa-let-7d hsa-mir-32 hsa-mir-6511b-1 hsa-mir-6079 hsa-mir-922 hsa-mir-4517 hsa-mir-19a hsa-mir-1294 hsa-mir-1277 hsa-mir-4721 hsa-mir-760 hsa-mir-3680-2 hsa-mir-3657 hsa-mir-6844 hsa-mir-33b hsa-mir-6859-1
hsa-mir-6862-1 hsa-mir-6759 hsa-mir-345 hsa-mir-3165 hsa-mir-4720 hsa-mir-6780b hsa-mir-6893 hsa-mir-5587 hsa-mir-5585 hsa-mir-4482 hsa-mir-4534 hsa-mir-6739 hsa-mir-6819 hsa-mir-1915 hsa-mir-6515 hsa-mir-6075 hsa-mir-8055 hsa-mir-941-2 hsa-mir-6824 hsa-mir-4723 hsa-mir-648 hsa-mir-4644 hsa-mir-5189 hsa-mir-27b hsa-let-7i
hsa-mir-548ar hsa-mir-6779 hsa-mir-4745 hsa-mir-4649 hsa-mir-5191 hsa-mir-423 hsa-mir-1284 hsa-mir-6777 hsa-mir-3655 hsa-mir-5690 hsa-mir-3064 hsa-mir-603 hsa-mir-6785 hsa-mir-6803 hsa-mir-636 hsa-mir-17 hsa-mir-378d-2 hsa-mir-4779 hsa-mir-130a hsa-mir-4295 hsa-mir-637 hsa-mir-16-2 hsa-mir-6849 hsa-mir-181d hsa-mir-1178
hsa-mir-555 hsa-mir-641 hsa-mir-576 hsa-mir-26b hsa-mir-3938 hsa-mir-218-2 hsa-mir-544b hsa-mir-3940 hsa-mir-1909 hsa-mir-4480 hsa-mir-6806 hsa-mir-6878 hsa-mir-1910 hsa-mir-4422 hsa-mir-92b hsa-mir-548j hsa-mir-638 hsa-mir-454 hsa-mir-6733 hsa-mir-4651 hsa-mir-4769 hsa-mir-4753 hsa-mir-8077 hsa-mir-6769a hsa-mir-6729
hsa-mir-378g hsa-mir-943 hsa-mir-1180 hsa-mir-586 hsa-mir-4635 hsa-mir-6770-1 hsa-mir-4762 hsa-mir-6738 hsa-mir-548t hsa-mir-4743 hsa-mir-4797 hsa-mir-3941 hsa-mir-4453 hsa-mir-6755 hsa-mir-186 hsa-mir-589 hsa-mir-5579 hsa-mir-129-1 hsa-mir-887 hsa-mir-6728 hsa-mir-600 hsa-mir-4725 hsa-mir-556 hsa-mir-449b hsa-mir-6864
hsa-mir-3171 hsa-mir-362 hsa-mir-6794 hsa-mir-4438 hsa-mir-4799 hsa-mir-5695 hsa-mir-6789 hsa-mir-6818 hsa-mir-138-1 hsa-mir-548a-3 hsa-mir-1291 hsa-mir-6762 hsa-mir-6797 hsa-mir-5090 hsa-mir-6838 hsa-mir-6874 hsa-mir-3170 hsa-mir-6892 hsa-mir-4315-1 hsa-mir-1224 hsa-mir-1293 hsa-mir-550a-1 hsa-mir-3146 hsa-mir-503 hsa-mir-1273a
hsa-mir-873 hsa-mir-561 hsa-mir-3161 hsa-mir-152 hsa-mir-626 hsa-mir-885 hsa-mir-6512 hsa-mir-1253 hsa-mir-3613
